# alcoholic cardiomyopathy

Organism: Homo sapiens
Source: Alliance of Genome Resources disease annotations
Evidence codes: IEA electronic annotation

Disease of CARDIAC MUSCLE resulting from chronic excessive alcohol consumption. Myocardial damage can be caused by: (1) a toxic effect of alcohol; (2) malnutrition in alcoholics such as THIAMINE DEFICIENCY; or (3) toxic effect of additives in alcoholic beverages such as COBALT. This disease is usually manifested by DYSPNEA and palpitations with CARDIOMEGALY and congestive heart failure (HEART FAILURE).

Associated genes (6):
- NOS1 (nitric oxide synthase 1): marker via orthology, IEA based on Nos1 (Rno)
- PPARG (peroxisome proliferator activated receptor gamma): marker via orthology, IEA based on Pparg (Rno)
- RXRA (retinoid X receptor alpha): marker via orthology, IEA based on Rxra (Rno)
- SLC25A4 (solute carrier family 25 member 4): marker via orthology, IEA based on Slc25a4 (Rno)
- SMAD3 (SMAD family member 3): marker via orthology, IEA based on Smad3 (Rno)
- TNXB (tenascin XB): marker via orthology, IEA based on Tnxb (Rno)

Identifier: DOID:12935
Synonyms: alcohol-induced heart muscle disease; dilated cardiomyopathy secondary to alcohol
Parent terms: is a extrinsic cardiomyopathy; is a Alcohol-Related Disorders
